Gene set: gla
Organism: Homo sapiens
Source: Harmonizome dataset GeneRIF Biological Term Annotations
Set type: biological term
Association: gene-biological term associations from literature-supported statements describing functions of genes
Measurement: association by literature curation
galactosidase, alpha. This gene encodes a homodimeric glycoprotein that hydrolyses the terminal alpha-galactosyl moieties from glycolipids and glycoproteins. This enzyme predominantly hydrolyzes ceramide trihexoside, and it can catalyze the hydrolysis of melibiose into galactose and glucose. A variety of mutations in this gene affect the synthesis, processing, and stability of this enzyme, which causes Fabry disease, a rare lysosomal storage disorder that results from a failure to catabolize alpha-D-galactosyl glycolipid moieties. [provided by RefSeq, Jul 2008] (NCBI Entrez Gene Database, 2717)

Genes (19):
F10, SPP1, YAP1, F9, MGP, BMP4, AHSG, G6PD, UCMA, F8, PROCR, PROS1, APOE, PRRG4, GLA, PRRG2, F3, GGCX, PROC
